# otic placode

Organism: Danio rerio
Source: FishEnrichr library Phenotype GeneRIF Predicted zscore
Set type: genes predicted for the term from their co-expression with genes already linked to it

Genes (92):
ajuba, alcamb, apela, arf1, atoh1a, atp2b1a, bmp2a, bmp2b, bms1, ccnd1, cdkn1ca, cdx4, crabp2b, cyp26a1, dkc1, dla, dld, dlx3b, dlx5a, dpy30, dvl2, efnb2b, elavl1a, etv4, ewsr1a,
fbl, fgf10a, fgf3, fgfr1a, fzd7a, fzd7b, gar1, gfi1aa, gpc4, gsc, hdac1, her8a, hes3, hoxd4a, hspb1, id1, irx7, ism1, kri1, lamb1a, lfng, meox1, metap2b, myf5, net1,
neurog1, nkx2.7, nkx6-1, nog1, nop10, olig4, otol1a, pax2a, pcdh18b, pcsk5a, pes1, plod1a, rax, rbm24a, rbmx, rpl36, rps19, s100s, sae1, sec31a, selenoh, sfrp1a, six1b, slc17a8, slc43a1a,
smarca4a, smo, snai1a, snu13b, sox11a, sox21a, sp9, ssrp1a, stm, tfap2a, tmc2a, tp53, vangl2, wls, wnt5b, yap1, ybx1
